microRNA set: SMCO4
Species: Homo sapiens
Database: miEAA, miRTarBase mature

microRNAs (5):
hsa-miR-124-3p, hsa-miR-193b-3p, hsa-miR-4643, hsa-miR-4783-5p, hsa-miR-8485
